Organism: Homo sapiens
Source: Harmonizome dataset Reactome Pathways 2024
Set type: pathway
Association: protein-pathway associations from curated pathways
Measurement: association by literature curation

Genes (268):
MAVS, INO80C, VCP, OTUD5, WDR20, H2BC1, TRIM25, H2BC9, USP5, PSMD6, H2BC21, FOXK2, PSMA1, TRAF2, ATXN3L, WDR48, SMAD7, USP49, H2BC5, USP17L19, H2AC21, BRCA1, RUVBL1, MAT2B, H2AC1,
PSMD7, IKBKG, USP17L21, H2BC11, VDAC1, OGT, H2AC18, SEM1, PSMD13, PSMC3, H2BC15, USP11, USP4, USP24, SMAD3, USP17L24, KDM1B, TP53, FOXO4, USP17L11, MYC, SIAH2, AXIN1, USP37, USP19,
ARRB2, MDM2, PSMC5, IL33, USP33, OTUD7A, USP7, TNKS2, PSMB5, TOMM20, SMAD4, CFTR, RNF146, TNIP3, UFD1, INO80E, PSMB2, PSMD2, USP47, ABRAXAS2, USP17L10, JOSD1, OTUB2, PSMA6, TRIM4,
USP17L5, PTRH2, ATXN3, YOD1, POLB, PSMA2, VCPIP1, PSMB1, UIMC1, BABAM2, TGFB1, USP42, RPS27A, USP17L2, UBE2D1, INO80B, USP30, USP2, USP17L22, IDE, RAD23B, BIRC2, RIGI, PSMC2, ACTB,
PSMB6, ACTR8, USP8, BECN1, KAT2A, USP44, CLSPN, RNF135, USP17L20, TNKS, SUDS3, PSMD1, SENP8, DDB2, TNIP2, TFPT, H2BC3, NOD1, PSMB7, PSMB3, OTUB1, BAP1, BABAM1, SMAD1, AXIN2,
ARRB1, PSMA7, ASXL2, USP21, ESR1, PSMA5, USP16, TGFBR2, USP3, PSMC4, UBA52, H2AC12, CDC25A, RCE1, UCHL1, SNX3, USP17L1, H2BC4, TADA3, TAB1, IFIH1, RNF128, FKBP8, USP14, RAD23A,
VDAC3, H2BC13, USP17L3, PRKN, INO80, USP17L8, TNFAIP3, USP17L15, STAM, MYSM1, PSMD14, H2BC17, HIF1A, ASXL1, UCHL5, USP17L12, NOD2, TADA2B, MUL1, H2AC25, CYLD, ZRANB1, NFRKB, USP9X, SMAD2,
AR, GATA3, MBD5, USP10, H2AC6, TGFBR1, PSMD8, RIPK1, USP20, ABRAXAS1, VDAC2, MCRS1, UBB, CCNA1, STAM2, RHOT1, H2AC7, NEDD8, PSMA4, YY1, ADRM1, CCP110, TAF10, NFKBIA, BARD1,
ACTL6A, HCFC1, PSMC6, H2AC4, USP13, USP34, CCNA2, ACTR5, SMURF2, H2BC14, USP17L18, USP17L13, CDK1, TRAF3, BRCC3, USP22, OTUD3, TRRAP, MAP3K7, PSMB4, USP18, TAF9B, PSMC1, USP48, INO80D,
UCHL3, TNIP1, H2BC12, JOSD2, H2AC20, SKP2, OTUD7B, PSMD11, PSMD12, RIPK2, USP25, RNF123, HGS, TOMM70, USP26, TRAF6, USP17L4, PSMA3, BIRC3, H2AC14, H2AC11, NLRP3, MBD6, RHOA, H2BC26,
FOXK1, PTEN, UBC, APC, H2BC18, USP17L17, KEAP1, ATXN7, USP12, PSMD3, MDM4, CDC20, KAT2B, STAMBP, STAMBPL1, USP28, ADRB2, EP300

Gene list: Deubiquitination
Link: https://reactome.org/PathwayBrowser/#/R-HSA-5688426
